# CDHR5

Organism: Homo sapiens
Source: miEAA, NPInter mature

microRNAs (4):
- hsa-miR-193b-3p
- hsa-miR-500b-5p
- hsa-miR-384
- hsa-miR-362-5p
